# PIT

Organism: Homo sapiens
Source: Probes & Drugs

Targets (16):
- CASP1 (caspase 1): biochemical pActivity 4.5
- P2RY1 (purinergic receptor P2Y1): allosteric modulator; biochemical pActivity 6.85
- CYP2C9 (cytochrome P450 family 2 subfamily C member 9): biochemical pActivity 4.5
- MEN1 (menin 1): biochemical pActivity 4.45
- MAPT (microtubule associated protein tau): biochemical pActivity 5.25
- KMT2A (lysine methyltransferase 2A): biochemical pActivity 4.45
- TDP1 (tyrosyl-DNA phosphodiesterase 1): biochemical pActivity 5.05
- HPGD (15-hydroxyprostaglandin dehydrogenase): biochemical pActivity 4.5
- CYP1A2 (cytochrome P450 family 1 subfamily A member 2): biochemical pActivity 6.8
- CYP2D6 (cytochrome P450 family 2 subfamily D member 6 (gene/pseudogene)): biochemical pActivity 4.7
- ALDH1A1 (aldehyde dehydrogenase 1 family member A1): biochemical pActivity 4.75
- FBXO3 (F-box protein 3): biochemical pActivity 4.85
- CYP3A4 (cytochrome P450 family 3 subfamily A member 4): biochemical pActivity 4.7
- KDM4E (lysine demethylase 4E): biochemical pActivity 4.9
- FFP: biochemical pActivity 4.25
- LEF: biochemical pActivity 4.9
